Organism: Homo sapiens
Source: miEAA, miRWalk GO mature

microRNAs (64):
hsa-miR-7-5p hsa-miR-193b-3p hsa-miR-33a-5p hsa-let-7b-5p hsa-miR-590-3p hsa-miR-27b-3p hsa-let-7e-5p hsa-miR-340-5p hsa-miR-17-5p hsa-miR-425-5p hsa-miR-125b-5p hsa-miR-615-3p hsa-miR-760 hsa-miR-185-5p hsa-let-7a-5p hsa-miR-194-5p hsa-miR-877-3p hsa-miR-766-3p hsa-miR-215-5p hsa-miR-1236-3p hsa-let-7c-5p hsa-miR-802 hsa-miR-195-5p hsa-miR-331-3p hsa-miR-92a-3p
hsa-miR-19a-3p hsa-miR-935 hsa-miR-769-5p hsa-miR-192-5p hsa-miR-124-3p hsa-miR-122-5p hsa-miR-212-3p hsa-miR-181b-5p hsa-miR-744-5p hsa-miR-20a-5p hsa-miR-148b-3p hsa-miR-1229-3p hsa-miR-199a-5p hsa-miR-1301-3p hsa-miR-484 hsa-miR-330-3p hsa-miR-100-5p hsa-miR-425-3p hsa-miR-9-5p hsa-miR-21-5p hsa-miR-16-5p hsa-miR-130b-5p hsa-miR-31-5p hsa-miR-26b-5p hsa-miR-30a-5p
hsa-miR-106b-5p hsa-miR-324-3p hsa-miR-17-3p hsa-miR-18a-5p hsa-miR-98-5p hsa-miR-29b-3p hsa-miR-23a-3p hsa-miR-19b-3p hsa-miR-320a-3p hsa-miR-155-5p hsa-miR-335-5p hsa-miR-197-3p hsa-miR-199a-3p hsa-miR-296-3p

microRNA set: GO0016573 histone acetylation
